Organism: Homo sapiens
Source: Enrichr library Rummagene transcription factors
Set type: gene sets mined from supplementary tables of open-access papers
Resource: https://rummagene.com/

Genes (191):
ABCA2, ACADVL, ACSL3, ADAMTSL1, ADCY8, ADRA1A, AGR2, AIF1L, AKAP1, AMY1A, AMY1B, AMY1C, AMY2A, AMY2B, ANK3, ANKRD22, AQP5, ARIH1, ASS1, ATL1, ATP5F1A, BICDL1, BMP5, CBFA2T2, CD68,
CDC14A, CDH23, CDKN1A, CHRM1, CIDEC, CLDN16, CLDN4, CLSTN3, CNOT6L, COBL, CREB5, CSN1S1, CSRNP1, CST6, DCLK1, DCX, DES, DGKB, DHRS3, DLG4, DLL1, DMD, EEF1A1, EEF1A1P5, ELOVL1,
ELOVL4, EMP1, EPB41L1, ESRRG, ETV5, FADS3, FAM180A, FAM81A, FGF1, FGF10, FGF13, FGF9, FOXA1, G0S2, GAB2, GAB4, GABARAPL1, GABARAPL3, GADD45B, GFAP, GFRA1, GGN, GLI2, GPR183, GPR3,
HCN3, HSPB6, HSPB7, IL6, ITPKC, JAK2, JAZF1, KCND1, KCNN4, KLF9, KRT15, KRT19, KRT25, KRT86, KRTAP13-1, KRTAP13-2, KRTAP13-4, KY, LGALS3, LGI3, LMNA, LONRF3, LOXL4, LRP1, LRRC2,
LRRFIP2, LRRN4CL, LTBP3, LYVE1, MAMDC2, MAP1A, MAPK10, MCF2L, MITF, MMP19, MMRN2, MNT, MRGPRF, MYBPH, MYH14, MYLK, NDRG2, NEBL, NLGN3, NR1D1, NRXN1, NRXN3, NTN4, OMD, PADI3,
PADI4, PCDH9, PDE1B, PDE4D, PDLIM2, PDZRN4, PIK3C2G, PKNOX2, PLEKHH3, PODN, PPARGC1A, PPP1R15A, PRX, PTH1R, PTP4A1, RAB30, RBP4, RCAN2, RERE, RGS2, RIMS1, RNF144B, RPL39, RTN3, RTN4,
RUNX1, RUNX1T1, SFTPC, SGCZ, SGK1, SH3RF1, SMARCA2, SNCG, SNPH, SSBP3, STARD8, STK40, STMN2, STX11, SUOX, SYNGR1, SYTL1, TAC1, TBL1X, TBL1Y, TCF12, TGIF1, THBS1, THRB, TLL1,
TLN2, TMEM95, TOB1, TREX1, TRIM8, TSKU, UBQLNL, VAMP2, VDR, VEGFD, VIT, VTCN1, WNT3, XYLT1, ZFAND5, ZFP36L1

Gene set: PMC5013636-ncomms12601-s5.xlsx-AP1-Groups JUN
Study: PMC5013636
